microRNA set: kinetochore microtubule (GO:0005828)
Species: Homo sapiens
Database: miEAA, GO Annotations indirect mature

microRNAs (275):
hsa-miR-10b-5p, hsa-miR-5003-5p, hsa-miR-6828-3p, hsa-miR-4659b-3p, hsa-miR-548s, hsa-miR-6849-3p, hsa-miR-8083, hsa-miR-591, hsa-miR-527, hsa-miR-181c-5p, hsa-miR-124-3p, hsa-miR-339-5p, hsa-miR-424-5p, hsa-miR-548p, hsa-miR-4739, hsa-miR-6836-5p, hsa-miR-6499-3p, hsa-miR-4778-3p, hsa-miR-4768-3p, hsa-miR-548aq-3p, hsa-miR-544a, hsa-miR-548am-3p, hsa-miR-4676-3p, hsa-miR-1-3p, hsa-miR-1304-5p,
hsa-miR-3913-5p, hsa-miR-548z, hsa-miR-6513-5p, hsa-miR-4769-5p, hsa-miR-1225-3p, hsa-miR-3622b-3p, hsa-miR-186-5p, hsa-miR-30b-3p, hsa-miR-4262, hsa-miR-6818-3p, hsa-miR-7152-5p, hsa-miR-7162-3p, hsa-miR-18a-3p, hsa-miR-4719, hsa-miR-4756-5p, hsa-miR-193b-3p, hsa-miR-6842-5p, hsa-miR-3689c, hsa-miR-3606-5p, hsa-miR-6871-3p, hsa-miR-6740-3p, hsa-miR-548bb-3p, hsa-miR-548h-3p, hsa-miR-548d-3p, hsa-miR-593-3p,
hsa-miR-490-3p, hsa-miR-1909-3p, hsa-miR-3190-5p, hsa-miR-6893-5p, hsa-miR-6071, hsa-miR-519d-5p, hsa-miR-7110-5p, hsa-miR-195-5p, hsa-miR-4659a-3p, hsa-miR-6751-5p, hsa-miR-6732-3p, hsa-miR-6507-3p, hsa-miR-222-3p, hsa-miR-7106-5p, hsa-miR-320a-3p, hsa-miR-548o-3p, hsa-miR-1233-3p, hsa-miR-3926, hsa-miR-34b-3p, hsa-miR-3122, hsa-miR-450a-1-3p, hsa-miR-548aj-3p, hsa-miR-6838-3p, hsa-miR-3614-5p, hsa-miR-3182,
hsa-miR-6808-5p, hsa-miR-887-5p, hsa-miR-940, hsa-miR-6803-5p, hsa-miR-4771, hsa-miR-455-3p, hsa-miR-133b, hsa-miR-7847-3p, hsa-miR-1251-3p, hsa-miR-377-5p, hsa-miR-623, hsa-miR-5582-3p, hsa-miR-6886-3p, hsa-miR-4270, hsa-miR-21-3p, hsa-miR-30c-2-3p, hsa-miR-6852-5p, hsa-miR-6769a-5p, hsa-miR-6134, hsa-miR-4287, hsa-miR-6502-3p, hsa-miR-6754-5p, hsa-miR-452-5p, hsa-miR-10a-5p, hsa-miR-34c-3p,
hsa-miR-92a-2-5p, hsa-miR-4303, hsa-miR-4795-3p, hsa-miR-4433a-3p, hsa-miR-4755-5p, hsa-miR-125b-5p, hsa-miR-6769b-5p, hsa-miR-384, hsa-miR-3678-3p, hsa-miR-3685, hsa-miR-637, hsa-miR-6838-5p, hsa-miR-5583-3p, hsa-miR-16-1-3p, hsa-miR-3613-3p, hsa-miR-633, hsa-miR-31-3p, hsa-miR-1827, hsa-miR-6851-5p, hsa-miR-215-5p, hsa-miR-6883-5p, hsa-miR-5089-5p, hsa-miR-6780a-5p, hsa-miR-555, hsa-miR-3622a-3p,
hsa-miR-493-5p, hsa-miR-6779-5p, hsa-miR-892c-3p, hsa-miR-133a-3p, hsa-miR-4693-3p, hsa-miR-126-5p, hsa-miR-223-3p, hsa-miR-7854-3p, hsa-miR-3924, hsa-miR-504-5p, hsa-miR-6785-5p, hsa-miR-1205, hsa-miR-9-5p, hsa-miR-548x-3p, hsa-miR-183-3p, hsa-miR-8072, hsa-miR-548ae-3p, hsa-miR-6748-3p, hsa-miR-181a-5p, hsa-miR-3929, hsa-miR-7851-3p, hsa-miR-3145-5p, hsa-miR-129-2-3p, hsa-miR-6722-3p, hsa-miR-6086,
hsa-miR-183-5p, hsa-miR-141-5p, hsa-miR-6895-3p, hsa-miR-5587-5p, hsa-miR-3689d, hsa-miR-371b-5p, hsa-miR-548ac, hsa-miR-615-3p, hsa-miR-6760-3p, hsa-miR-3119, hsa-miR-3689b-3p, hsa-miR-6814-5p, hsa-miR-3646, hsa-miR-4649-3p, hsa-miR-4421, hsa-miR-3617-3p, hsa-miR-1228-5p, hsa-miR-4756-3p, hsa-miR-92a-3p, hsa-miR-15b-5p, hsa-let-7b-5p, hsa-miR-1283, hsa-miR-432-5p, hsa-miR-3689a-3p, hsa-miR-26b-5p,
hsa-miR-500a-3p, hsa-miR-4698, hsa-miR-3124-3p, hsa-miR-4320, hsa-miR-3912-5p, hsa-miR-1199-5p, hsa-miR-204-5p, hsa-miR-1247-3p, hsa-miR-4441, hsa-miR-211-5p, hsa-miR-548j-3p, hsa-miR-500b-3p, hsa-miR-1256, hsa-miR-6738-3p, hsa-miR-6835-5p, hsa-miR-129-5p, hsa-miR-1273h-5p, hsa-miR-6880-5p, hsa-miR-4654, hsa-miR-6500-3p, hsa-miR-1323, hsa-miR-4693-5p, hsa-miR-4288, hsa-miR-6751-3p, hsa-miR-4467,
hsa-miR-6875-3p, hsa-miR-548as-3p, hsa-miR-3960, hsa-miR-5586-3p, hsa-miR-6792-3p, hsa-miR-4691-5p, hsa-miR-4685-3p, hsa-miR-8064, hsa-miR-6132, hsa-miR-6809-5p, hsa-miR-505-5p, hsa-miR-665, hsa-miR-1292-3p, hsa-miR-3065-3p, hsa-miR-6799-5p, hsa-miR-4766-3p, hsa-miR-632, hsa-miR-6884-5p, hsa-miR-149-3p, hsa-miR-4728-5p, hsa-miR-4684-5p, hsa-miR-4468, hsa-miR-15a-5p, hsa-miR-4722-5p, hsa-miR-888-5p,
hsa-miR-654-5p, hsa-miR-30c-1-3p, hsa-miR-3620-3p, hsa-miR-3927-5p, hsa-miR-122b-3p, hsa-miR-6516-5p, hsa-miR-181b-5p, hsa-miR-627-3p, hsa-miR-337-3p, hsa-miR-4456, hsa-miR-548ah-3p, hsa-miR-616-5p, hsa-miR-885-5p, hsa-miR-4452, hsa-miR-484, hsa-miR-544b, hsa-miR-181d-5p, hsa-miR-202-5p, hsa-miR-8485, hsa-miR-3123, hsa-miR-149-5p, hsa-miR-4697-3p, hsa-miR-7977, hsa-miR-7850-5p, hsa-miR-497-5p,
hsa-miR-5006-3p, hsa-miR-129-1-3p, hsa-miR-210-3p, hsa-miR-541-3p, hsa-miR-518a-5p, hsa-miR-6832-3p, hsa-miR-340-5p, hsa-miR-4708-3p, hsa-miR-383-3p, hsa-miR-192-5p, hsa-miR-5699-3p, hsa-miR-2467-3p, hsa-miR-5088-3p, hsa-miR-5584-3p, hsa-miR-6752-5p, hsa-miR-485-5p, hsa-miR-7160-5p, hsa-miR-6765-3p, hsa-miR-3662, hsa-miR-1321, hsa-miR-373-5p, hsa-miR-6788-5p, hsa-miR-16-5p, hsa-miR-6749-3p, hsa-miR-4478
